# AGO2 (argonaute RISC catalytic component 2)

Organism: Homo sapiens
Source: TransmiR v3, ChIP-seq

Level 1: binding at a predicted promoter (244):
hsa-mir-10394, hsa-mir-6745, hsa-mir-1183, hsa-mir-3115, hsa-mir-191, hsa-mir-6819, hsa-mir-590, hsa-mir-4321, hsa-mir-3913-2, hsa-mir-1843, hsa-mir-4657, hsa-mir-3684, hsa-mir-3609, hsa-mir-4492, hsa-mir-10399, hsa-mir-6516, hsa-mir-623, hsa-mir-7703, hsa-mir-1303, hsa-mir-10396a, hsa-mir-1255b-2, hsa-mir-643, hsa-mir-3188, hsa-mir-760, hsa-mir-618,
hsa-mir-6864, hsa-mir-6724-3, hsa-mir-4734, hsa-mir-634, hsa-mir-33a, hsa-mir-4515, hsa-mir-4469, hsa-mir-621, hsa-mir-301b, hsa-mir-338, hsa-mir-630, hsa-mir-4757, hsa-mir-616, hsa-mir-6886, hsa-mir-4441, hsa-mir-6832, hsa-mir-6131, hsa-mir-6888, hsa-mir-6753, hsa-mir-6801, hsa-mir-563, hsa-mir-4774, hsa-mir-1250, hsa-mir-3614, hsa-mir-3133,
hsa-mir-8066, hsa-mir-6755, hsa-mir-4442, hsa-mir-6792, hsa-mir-8063, hsa-mir-10401, hsa-mir-4741, hsa-mir-10398, hsa-mir-617, hsa-mir-9898, hsa-mir-5194, hsa-mir-548h-3, hsa-mir-6740, hsa-mir-3202-1, hsa-mir-1289-1, hsa-mir-4797, hsa-mir-6766, hsa-mir-550a-1, hsa-mir-9500, hsa-mir-564, hsa-mir-6865, hsa-mir-7110, hsa-mir-1234, hsa-mir-10396b, hsa-mir-4317,
hsa-mir-10393, hsa-mir-1301, hsa-mir-7845, hsa-mir-6807, hsa-mir-4736, hsa-mir-4440, hsa-mir-129-2, hsa-mir-3677, hsa-mir-130b, hsa-mir-1302-10, hsa-mir-4690, hsa-mir-3648-1, hsa-mir-3661, hsa-mir-4292, hsa-mir-3648-2, hsa-mir-4744, hsa-mir-664b, hsa-mir-6776, hsa-mir-548f-3, hsa-mir-5707, hsa-mir-612, hsa-mir-4681, hsa-mir-26a-1, hsa-mir-4783, hsa-mir-16-2,
hsa-mir-3926-1, hsa-mir-1302-3, hsa-mir-940, hsa-mir-574, hsa-mir-6782, hsa-mir-3941, hsa-mir-3917, hsa-mir-4793, hsa-mir-1302-2, hsa-mir-3620, hsa-mir-606, hsa-mir-1291, hsa-mir-3153, hsa-mir-4522, hsa-mir-1322, hsa-mir-3190, hsa-mir-12127, hsa-mir-4519, hsa-mir-1908, hsa-mir-1255a, hsa-mir-548c, hsa-mir-3143, hsa-mir-548aq, hsa-mir-933, hsa-mir-6833,
hsa-mir-3912, hsa-mir-12115, hsa-mir-8055, hsa-mir-6126, hsa-mir-6775, hsa-mir-548ac, hsa-mir-12130, hsa-mir-6080, hsa-mir-5192, hsa-mir-26a-2, hsa-mir-6529, hsa-mir-7706, hsa-mir-4508, hsa-mir-1179, hsa-mir-192, hsa-mir-4712, hsa-mir-3678, hsa-mir-3134, hsa-mir-1302-9, hsa-mir-1282, hsa-mir-1271, hsa-mir-4728, hsa-mir-4477a, hsa-mir-6724-4, hsa-mir-4304,
hsa-mir-6895, hsa-mir-3178, hsa-mir-2467, hsa-mir-4638, hsa-mir-6501, hsa-mir-6089-1, hsa-mir-6747, hsa-mir-5696, hsa-let-7g, hsa-mir-5693, hsa-mir-548v, hsa-mir-219a-1, hsa-mir-595, hsa-mir-4775, hsa-mir-6719, hsa-mir-28, hsa-mir-7161, hsa-mir-194-2, hsa-mir-6787, hsa-mir-3138, hsa-mir-670, hsa-mir-548ar, hsa-mir-3170, hsa-mir-6129, hsa-mir-6717,
hsa-mir-425, hsa-mir-3187, hsa-mir-7-2, hsa-mir-1248, hsa-mir-6874, hsa-mir-128-1, hsa-mir-6852, hsa-mir-548am, hsa-mir-5690, hsa-mir-4656, hsa-mir-455, hsa-mir-5188, hsa-mir-6742, hsa-mir-5692c-2, hsa-mir-8072, hsa-mir-6773, hsa-mir-3140, hsa-mir-4680, hsa-mir-1915, hsa-mir-4762, hsa-mir-153-2, hsa-mir-4706, hsa-mir-4754, hsa-mir-657, hsa-mir-663a,
hsa-mir-10397, hsa-mir-6783, hsa-mir-1288, hsa-mir-6724-1, hsa-mir-4444-1, hsa-mir-5584, hsa-mir-6859-1, hsa-mir-613, hsa-mir-12122, hsa-mir-26b, hsa-mir-197, hsa-mir-4729, hsa-mir-6877, hsa-mir-4730, hsa-mir-7978, hsa-mir-6724-2, hsa-mir-629, hsa-mir-1244-1, hsa-mir-4517, hsa-mir-6859-2, hsa-mir-659, hsa-mir-3680-2, hsa-mir-101-2, hsa-mir-6868, hsa-mir-4429,
hsa-mir-4750, hsa-mir-6879, hsa-mir-548b, hsa-mir-4784, hsa-mir-3913-1, hsa-mir-15b, hsa-mir-607, hsa-mir-4639, hsa-mir-3074, hsa-mir-6132, hsa-mir-328, hsa-mir-6894, hsa-mir-30d, hsa-mir-550a-3, hsa-mir-2355, hsa-mir-30b, hsa-mir-1538, hsa-mir-6835, hsa-mir-4466

Level 2: binding at a promoter supported by high-throughput data (205):
hsa-let-7a-1, hsa-let-7d, hsa-let-7f-1, hsa-let-7f-2, hsa-let-7i, hsa-mir-103a-1, hsa-mir-103a-2, hsa-mir-106b, hsa-mir-107, hsa-mir-1226, hsa-mir-1228, hsa-mir-1236, hsa-mir-1254-1, hsa-mir-1268b, hsa-mir-1273c, hsa-mir-1278, hsa-mir-1281, hsa-mir-1284, hsa-mir-1287, hsa-mir-1290, hsa-mir-1292, hsa-mir-1296, hsa-mir-1302-11, hsa-mir-1302-4, hsa-mir-1304,
hsa-mir-135a-1, hsa-mir-146a, hsa-mir-150, hsa-mir-1539, hsa-mir-15a, hsa-mir-16-1, hsa-mir-17, hsa-mir-1825, hsa-mir-18a, hsa-mir-1914, hsa-mir-19a, hsa-mir-19b-1, hsa-mir-20a, hsa-mir-25, hsa-mir-2909, hsa-mir-3064, hsa-mir-30c-1, hsa-mir-30e, hsa-mir-3121, hsa-mir-3128, hsa-mir-3132, hsa-mir-3136, hsa-mir-3139, hsa-mir-3142, hsa-mir-3150a,
hsa-mir-3160-1, hsa-mir-3177, hsa-mir-3179-1, hsa-mir-3179-4, hsa-mir-3193, hsa-mir-32, hsa-mir-320a, hsa-mir-324, hsa-mir-326, hsa-mir-33b, hsa-mir-3613, hsa-mir-3615, hsa-mir-3646, hsa-mir-3655, hsa-mir-3658, hsa-mir-3680-1, hsa-mir-3682, hsa-mir-3692, hsa-mir-3909, hsa-mir-3939, hsa-mir-4308, hsa-mir-4434, hsa-mir-4448, hsa-mir-4449, hsa-mir-4461,
hsa-mir-4470, hsa-mir-4482, hsa-mir-4485, hsa-mir-4489, hsa-mir-4498, hsa-mir-4499, hsa-mir-4503, hsa-mir-4504, hsa-mir-4512, hsa-mir-4523, hsa-mir-4534, hsa-mir-4633, hsa-mir-4642, hsa-mir-4644, hsa-mir-4647, hsa-mir-4651, hsa-mir-4655, hsa-mir-4658, hsa-mir-4659a, hsa-mir-4663, hsa-mir-4672, hsa-mir-4695, hsa-mir-4699, hsa-mir-4707, hsa-mir-4721,
hsa-mir-4723, hsa-mir-4726, hsa-mir-4727, hsa-mir-4738, hsa-mir-4747, hsa-mir-4751, hsa-mir-4755, hsa-mir-4771-2, hsa-mir-4779, hsa-mir-4782, hsa-mir-4785, hsa-mir-4786, hsa-mir-4804, hsa-mir-491, hsa-mir-4999, hsa-mir-499a, hsa-mir-5000, hsa-mir-5001, hsa-mir-5047, hsa-mir-5088, hsa-mir-5089, hsa-mir-548bb, hsa-mir-548d-1, hsa-mir-548o-2, hsa-mir-550a-2,
hsa-mir-554, hsa-mir-558, hsa-mir-559, hsa-mir-5687, hsa-mir-5695, hsa-mir-5698, hsa-mir-5706, hsa-mir-578, hsa-mir-579, hsa-mir-583, hsa-mir-586, hsa-mir-588, hsa-mir-591, hsa-mir-593, hsa-mir-597, hsa-mir-6079, hsa-mir-608, hsa-mir-624, hsa-mir-625, hsa-mir-627, hsa-mir-636, hsa-mir-637, hsa-mir-644a, hsa-mir-647, hsa-mir-6512,
hsa-mir-6513, hsa-mir-6514, hsa-mir-6515, hsa-mir-658, hsa-mir-6721, hsa-mir-6728, hsa-mir-6730, hsa-mir-6739, hsa-mir-6741, hsa-mir-6748, hsa-mir-6754, hsa-mir-6759, hsa-mir-6761, hsa-mir-6762, hsa-mir-6764, hsa-mir-6777, hsa-mir-6779, hsa-mir-6780a, hsa-mir-6780b, hsa-mir-6797, hsa-mir-6802, hsa-mir-6803, hsa-mir-6804, hsa-mir-6806, hsa-mir-6812,
hsa-mir-6820, hsa-mir-6827, hsa-mir-6830, hsa-mir-6840, hsa-mir-6849, hsa-mir-6850, hsa-mir-6853, hsa-mir-6859-3, hsa-mir-6862-1, hsa-mir-6862-2, hsa-mir-6866, hsa-mir-6869, hsa-mir-6870, hsa-mir-6871, hsa-mir-6881, hsa-mir-6882, hsa-mir-6889, hsa-mir-7-1, hsa-mir-7106, hsa-mir-7111, hsa-mir-762, hsa-mir-7704, hsa-mir-7974, hsa-mir-8075, hsa-mir-92a-1,
hsa-mir-93, hsa-mir-937, hsa-mir-939, hsa-mir-943, hsa-mir-98
